Organism: Drosophila melanogaster
Source: Gene Ontology annotations
Aspect: molecular function
Evidence codes: IBA biological aspect of ancestor; IDA direct assay; IEA electronic annotation; IMP mutant phenotype; ISS sequence or structural similarity; NAS non-traceable author statement

Genes annotated directly (4):
- Ir76b (Ionotropic receptor 76b): enables, IDA PMID:23766326; IBA
- Nach (nach): enables, NAS PMID:12571352; IEA; ISS
- para (paralytic): enables, IMP PMID:24805083
- ppk19 (pickpocket 19): enables, IDA PMID:36319833; IEA; ISS

Genes annotated directly: enables, IEA; ISS (29):
ppk ppk10 ppk11 ppk12 ppk13 ppk14 ppk15 ppk16 ppk17 ppk18 ppk20 ppk21 ppk22 ppk23 ppk24 ppk25 ppk26 ppk27 ppk28 ppk29 ppk3 ppk30 ppk31 ppk5 ppk6
ppk7 ppk8 ppk9 rpk

Further genes annotated to more specific terms (13):
- Ca-alpha1T (Ca[2+]-channel protein alpha[[1]] subunit T)
- CG11155 (uncharacterized protein)
- clumsy (clumsy)
- Ekar (Eye-enriched kainate receptor)
- GluRIA (Glutamate receptor IA)
- GluRIIB (Glutamate receptor IIB)
- GluRIIC (Glutamate receptor IIC)
- GluRIID (Glutamate receptor IID)
- Grik (grik)
- KaiR1D (Kainate-type ionotropic glutamate receptor subunit 1D)
- NaCP60E
- Recs1 (Recs1)
- tipE (temperature-induced paralytic E)

GO term: sodium channel activity
Enables the energy-independent facilitated diffusion of a sodium ion through a transmembrane aqueous pore or channel.
Identifier: GO:0005272
Parent terms: is a monoatomic cation channel activity; is a sodium ion transmembrane transporter activity
Child terms with annotated genes: voltage-gated sodium channel activity (4); ligand-gated sodium channel activity (41)
